# Pparg (peroxisome proliferator activated receptor gamma) (part 4 of 7)

Organism: Mus musculus
Source: UniBind robust binding sites
Method: ChIP-seq peaks with a well-placed motif match, within 1000 bases of a transcription start site; from most of the collection's experiments

Genes with a site, most supported first, continued:
Ube2d3, 4930539J05Rik, Slc39a8, Bcl10, Syde2, Lrriq3, Fpgt, Osgin2, Ripk2, Parail, Lyrm2, Smim8, Ubap2, Nipsnap3b, Lpar1, Ptbp3, ENSMUSG00000046145, Slc31a2, Pole3, 4933430I17Rik, Whrn, Ccdc171, Bnc2, Plaa, Mysm1,
ENSMUSG00000086251, ENSMUSG00000081030, Leprot, Ndc1, Cc2d1b, Gm12743, Calr4, Prdx1, Tesk2, Hectd3, Kdm4a, Hyi, Lao1, ENSMUSG00000105585, Fhl3, Mtf1, Zscan20, ENSMUSG00000087575, Tmem222, Extl1, Mrto4, Emc1, ENSMUSG00000097620, Ddi2, Aadacl4fm4,
2510039O18Rik, Slc25a33, Espn, Gm37153, ENSMUSG00000105987, Tomm7, Hycc1, ENSMUSG00000104190, Hadha, Hadhb, Agbl5, Eif2b4, Snx17, Maea, Slbp, ENSMUSG00000106834, C1qtnf7, ENSMUSG00000087290, Rell1, Ugdh, Apbb2, Gnpda2, Gm42569, Gm33370, Cmklr1,
Ficd, Sart3, Ung, Mmab, Mvk, Dynll1, ENSMUSG00000086368, Pxn, ENSMUSG00000086847, Gm43420, Sh2b3, Rnf34, Gm43409, Ccdc62, Gm43661, Ccdc92, Zfp664, Ncor2, Scarb1, Nipsnap2, Sumf2, Chchd2l2, Mir7034, ENSMUSG00000029720, Lrch4,
Foxk1, Actb, Pan3, ENSMUSG00000107271, Gm20488, Samd9l, Rnps1-ps, Glcci1, Samtor, Gm15473, ENSMUSG00000043340, Zfp800, Lep, Flnc, Atp6v1f, Gm13844, Cyren, Wdr91, Slc37a3, Gpnmb, Fam221a, Herc6, Hpgds, ENSMUSG00000092394, Rnf181,
Gm38114, Suclg1, Loxl3, Dok1, Tex261, Cfap100, Gm44105, ENSMUSG00000097693, 1810044D09Rik, Gm45218, Setd5, Tada3, Ghrl, Hrh1, ENSMUSG00000107994, ENSMUSG00000078042, Slc2a3, ENSMUSG00000030337, Gm43635, Klra1, Ybx3, Gprc5a, Gm43910, Bhlhe41, Gm15929,
Gm15873, Zfp580, Zfp606, Zscan22, Chmp2a, Kptn, Zc3h4, Tmem160, Arhgap35, Dmwd, Opa3, Rpl7a-ps8, Zfp59, Zfp850, Psmc4, Zfp383, ENSMUSG00000109467, Haus5, Gm21982, Gm12758, ENSMUSG00000086526, Garre1, Lsm14a, ENSMUSG00000108732, Cebpg,
Lrp3, Nudt19, Ccne1, Vrk3, Zfp473, Atf5, ENSMUSG00000074141, Nup62, Fuz, Kash5, Kcna7, Bax, Grwd1, ENSMUSG00000110020, Tsg101, E2f8, Ube3a, E030018B13Rik, Mef2a, Gm45102, Gm36633, Blm, Eed, E230029C05Rik, Gm45223,
Gm45012, Trim34a, Arfip2, ENSMUSG00000089847, Gm45799, Dennd5a, Swap70, Gm45614, Cyp2r1, 1110004F10Rik, ENSMUSG00000087621, Snord14a, Knop1, Iqck, Pdilt, Aqp8, Xpo6, Pagr1a, Pagr1b, ENSMUSG00000064429, Itgal, Zfp764l1, Rnf40, Cfap119, Setd1a,
Kat8, Acadsb, Ikzf5, Dhx32, Mgmt, Gm45613, Mir210, Pnpla2, Tollip, Mob2, Tnfrsf23, Fgf15, Mrgprf, Vmn2r-ps88, Evi5l, Ctxn1, ENSMUSG00000085573, Cars2, Tfdp1, Lsm1, Bag4, Erlin2, ENSMUSG00000110015, Gm45457, Cenpu,
Gm16675, ENSMUSG00000045746, Zfp617, Tmem38a, Slc10a7, Itfg1, Phkb, Cnep1r1, Heatr3, ENSMUSG00000055968, Mir7071, Ces1f, Elmo3, Ranbp10, Tango6, ENSMUSG00000110613, Phlpp2, Mlkl, Klhl36, Usp10, ENSMUSG00000092329, Mir7687, Mvd, Afg3l1, Egln1,
Ntpcr, Panx1, Zfp317, Zfp426, Cdc37, Slc44a2, Gm39302, Rp9, Dpy19l1, Gm47772, Ntm, Ei24, Tmem218, Robo3, Siae, Spa17, Or10d3, Or8g37, Zfp202, Abcg4, Rexo2, Npat, Atm, Gm22304, Gm7435,
Lingo1, Lrrc49, ENSMUSG00000094201, Map2k5, Gm48855, Pierce2, Gm38215, Myo6, Phip, Tent5a, Ankrd34c, ENSMUSG00000097777, Nmnat3, Acad11, Nudt16, Abhd14a, Rbm15b, Manf, ENSMUSG00000090207, Mapkapk3, Hyal3, Uba7, Dalrd3, Nradd, Als2cl,
Tmie, Cmtm7, Gm47137, Lztfl1, Atp6ap2, Mmgt1, F8, Fundc2, Gm14742, Gla, Hnrnph2, Slc25a53, Pwwp3b, Rbm41, Apex2, Vegfd, Gm37329, Sox17, Tcea1, Rrs1, Mybl1, Snhg6, Gm29663, Hs6st1, Neurl3,
Cnnm3, ENSMUSG00000077939, ENSMUSG00000102231, Mgat4a, Rfx8, Tex30, Gm29325, Gm3940, Nab1, Mob4, Clk1, Cdk15, Nop58, ENSMUSG00000100811, Gm28982, Kansl1l, Ctdsp1, Stk11ip, Gm28386, Pid1, Slc16a14, Nppc, Agap1, ENSMUSG00000100781, Gm28536,
Bok, Dtymk, Rnf152, ENSMUSG00000100247, Tsn, Gm28467, Gm29454, Gm29345, Mapkapk2, Ikbke, Rab7b, Pm20d1, Gm38140, Arl8a, Timm17a, 9230116N13Rik, ENSMUSG00000102277, Glrx2, ENSMUSG00000079138, Ier5, Gm37529, Prdx6, Fmo1, Kifap3, Gm38210,
Nos1ap, Olfml2b, B4galt3, Akt3, Gm26801, Stum, Parp1, Lin9, Wdr26, Dusp10, 1700056E22Rik, Lpgat1, Gm37027, Mthfd1l, Cnksr3, Ust, ENSMUSG00000110967, Rpf2, Mettl24, ENSMUSG00000111368, Mtres1, ENSMUSG00000111377, Atg5, Prdm1, LOC100504180,
P4ha1, Pald1, Hk1, Hk1os, Ddx50, Fam13c, Gm15647, Pcbp3, Adarb1, Gm47976, ENSMUSG00000095615, Gamt, Gm15122, Uqcr11, Atp8b3, Dot1l, Tbxa2r, Mfsd12, Gm37908, Pah, Gm30073, Tmem19, Slc35e3, Rdh1, Rdh16f1,
Rdh18-ps, Kremen1, Gck, Gm11967, ENSMUSG00000086839, Purb, Wap, Gm12034, Cct4, Rel, Fancl, Pnpt1, Mtif2, Rnf145, Or2y1, Sqstm1, Zfp354c, Clk4, Msantd5l, Septin8, Carinh, Gm12249, 2810021J22Rik, Flcn, ENSMUSG00000087249,
C78197, Tnk1, Mir195a, 4930544D05Rik, Gm12320, Zzef1, Cyb5d2, Rpl23a, ENSMUSG00000065676, Pigs, Tmem97, Nlk, AU040972, Mir5110, Coil, Ankrd40, Lrrc59, Zfp652, Zfp652os, Hoxb4, Cdk5rap3, D030028A08Rik, Rpl19, Msl1, Jup,
Kat2a, Rab5c, Rnd2, Arl4d, Grn, ENSMUSG00000093133, Mir3064, Vcf1, Mtnap1, Rpl38, Cd300c, Mrpl58, St6galnac1, Tha1, ENSMUSG00000043993, Arhgdia, ENSMUSG00000102881, Cenpx, Lrrc45, Rac3, Dcxr, Cbr2, Rab40b, Asxl2, 1110002L01Rik,
Dnmt3a, Cenpo, Ptrhd1, 2900045O20Rik, Lrrn3, Snx6, Prorp, Nfkbia, Ralgapa1, ENSMUSG00000046747, Brms1l, ENSMUSG00000112649, Prpf39, Lrr1, Mgat2, Sav1, Gphn, Gm48226, Rdh11, ENSMUSG00000111933, Erh, Slc39a9, Cox16, S2bpcox16, Synj2bp,
Gm17191, ENSMUSG00000091947, Pomt2, ENSMUSG00000106561, Sptlc2, Cep128, Spata7, Nrde2, Ttc7b, Ccdc88c, Trip11, ENSMUSG00000093579, Itpk1, Serpina3i, Serpina3k, Serpina3m, Serpina3n, ENSMUSG00000097451, Mark3, 5033406O09Rik, Gm35413, Gm6129, Gm48706, Gm49351, Gm47061,
Gm33195, Gm47448, Id4, Card19, Bicd2, Cks2, Arl10, Zfp346, Lman2, Grk6, Dok3, B4galt7, Tifab, ENSMUSG00000098328, ENSMUSG00000098732, Tut7, ENSMUSG00000114354, Gm48384, Habp4, Zfp712, ENSMUSG00000114516, Clptm1l, Glrx, Slf1, 2210408I21Rik,
Arrdc3, Tmem167, Xrcc4, Rps23, Ap3b1, Gm9776, Gm5086, Ankra2, Utp15, Ccnb1, Gm47851, Dimt1, Cspg4b, ENSMUSG00000114369, Flnb, Gm47743, Rtraf, Cfap70, Il17rd, Pbrm1, Gnl3, Sema3g, Gm49029, Gm49034, Gpr15lg,
Gm49123, ENSMUSG00000114977, Lgals3, ENSMUSG00000021846, Or11j4, Pnp2, 1700123O20Rik, Rnf31, Ipo4, Tm9sf1, Adcy4, Cbln3, Khnyn, Xpo4, Lats2, Gm49361, Fam124a, Ctsb, Pinx1, Lrch1, Pibf1, Dis3, Rbm26, Stk24, C7,
Drosha, 6030458C11Rik, Dap, Marchf6, Cct5, Atpsckmt, Fbxo43, Gm10384, 2310043O21Rik, Gm16291, Rad21, ENSMUSG00000115761, Tnfrsf11b, Washc5, Nsmce2, Col22a1, Chrac1, Zfp41, Mafa, Pycr3, Zfp623, Iqank1, Ppp1r16a, Gm36245, Kctd17,
Serhl, Creld2, Alg12, Mapk12, Lmf2, Chkb, ENSMUSG00000079242, Gm44502, Arid2, Rnd1, Fkbp11, Smarcd1, Dazap2, ENSMUSG00000097093, Nr4a1, Mir688, Tfap4, Clec16a, Ercc4, Yars2, AA914427, Prodh, Gnb1l, Rtl10, Gm6640,
Gm18896, Gm26569, Gm49404, Pcyt1a, ENSMUSG00000084581, Ildr1, Lsamp, Gm49226, Hemk2, Ltn1, Mis18a, Olig1, Gart, 1810053B23Rik, Cbr3, Vps26c, ENSMUSG00000116838, 1700010I14Rik, Map3k4, 4732491K20Rik, Zfp947, Zfp994, Grep1, Tsc2, Nthl1,
Hs3st6, Gm20468, Phf1, Gm10505, Brpf3, ENSMUSG00000117575, Wiz, ENSMUSG00000084600, Kifc1, Gm19412, H2-DMb1, ENSMUSG00000083522, Tnxb, Tnf, Atp6v1g2, Nfkbil1, Cchcr1, Tcf19, Vars2, Gm20442, Trim39, Slc35b2, Mad2l1bp, Srf, ENSMUSG00000117009,
Rab5a, Pot1b, Zfp119a, Zfp959, Lrg1, Mydgf, Twsg1, Ndc80, Mettl4-ps1, Gm31645, Vit, ENSMUSG00000091549, Prkd3, Cdc42ep3, Gm17315, Cul2, Map3k8, 4833419F23Rik, Gm50096, Zfp35, Sap130, Cdc25c, ENSMUSG00000097755, Ecscr, Wdr55,
Dpysl3, Fech, Chmp1b, Gm50169, Mppe1, Seh1l, Gm26910, Ldlrad4, Mbd1, Gm10524, 1810055G02Rik, Gm36608, Kmt5b, Rad9a, Gm30082, ENSMUSG00000117718, Grk2, Rbm4, Dpp3, Slc29a2, Cfl1, Ovol1, ENSMUSG00000117861, Rnaseh2c, Kat5,
Kcnk7, Syvn1, Rps6ka4, Flrt1, Naa40, Ubxn1, Mta2, Tmem138, Cyb561a3, A430093F15Rik, Apba1, A930007I19Rik, Pten, Ch25h, Plce1, Gm16541, Gm16244, Gm20538, Sfxn3, Poll, Dpcd, Smc3, Ccdc186, ENSMUSG00000110210, Rab11fip2,
Cdnf, Msantd7, Hspa14, Frmd4a, ENSMUSG00000081005, Taf3, 4930447M23Rik, Man1b1, Dbhos, Med27, Coq4, Trub2, Kyat1, Nup214, Golga2, Zbtb43, ENSMUSG00000085599, Gm43761, Gm13556, Dennd1a, Nmi, Ccdc148, Gm13726, Slc43a1, Ptprj,
Agbl2, Cstpp1, Trim44, Gm13913, Dph6, Gm13972, Chst14, Chac1, ENSMUSG00000081219, 4930583P06Rik, Eid1, Cops2, Trpm7, Nphp1, Bub1, Chchd5, Snrpb, Gm39938, Prnp, Prn, Pcna, ENSMUSG00000087377, Gm14099, Gm14070, Rrbp1,
Pygb, Gm14159, Ttll9, Commd7, E2f1, Trp53inp2, Ergic3, Gm14169, Dlgap4, ENSMUSG00000077990, Plcg1, Tomm34, Trp53rkb, Arfgef2, Slc9a8, ENSMUSG00000092849, Rae1, Hrh3, Srms, Arfrp1, Rgs19, Gm37421, Tnfsf10, Mecom, Gpr160,
Phc3, Zfp267, Bbs7, Intu, Pgrmc2, ENSMUSG00000105258, ENSMUSG00000104083, Maml3, Aadacl2fm2, Arhgef11, ENSMUSG00000093230, Glmp, Ssr2, Slc50a1, Efna3, Adam15, Pygo2, Gatad2b, Npr1, S100a11, ENSMUSG00000084846, Golph3l, Gm42671, Rprd2, Sf3b4,
ENSMUSG00000097204, Pex11b, Gm42957, Slc22a15, Sike1, ENSMUSG00000083630, 4930564D02Rik, I830077J02Rik, Lrif1, Atxn7l2, Gm43099, Taf13, Gclm, Prss12, ENSMUSG00000105784, Tifa, Gm43656, Sec24b, Gm42663, Gm43351, Gm9408, Lamtor3, Gm43689, 1110002E22Rik, Adh5,
Rap1gds1, Stpg2, ENSMUSG00000106361, Rpf1, Adgrl2, Gm43573, Sdcbp, Triqk, Otud6b, ENSMUSG00000081592, Enho, Rpp25l, Vcp, Fam221b, Tmem8b, Rnf38, Nans, ENSMUSG00000098999, ENSMUSG00000098518, Tex10, Elp1, Abitram, Pakap, Hdhd3, Orm3,
Brinp1, Gm13273, Gm49891, Caap1, ENSMUSG00000085835, Fggy, Jak1, Ttc4, Yipf1, Tal1, Nsun4, Urod, Meaf6, Gm12932, Gm23845, Ythdf2, Rab42, ENSMUSG00000083885, Catsper4, Capzb, Ubr4, Gm13031, Zbtb17, Gm13062, Prdm2,
Dhrs3, Mfn2, Gm13209, Tardbp, Gm13203, Lrrc47, Perm1, Plekhn1, ENSMUSG00000105864, Gm43478, Crot, ENSMUSG00000099209, Snhg26, ENSMUSG00000054116, Adgrf3, Nrbp1, Gm9970, Gpn1, ENSMUSG00000107142, Htt, Trmt44, Tada2b, Cfap184, Mrfap1, Gm43020,
Gm43183, Gm42984, Ppargc1a, ENSMUSG00000077696, Gm40304, Gm25608, Tmem156, Gm43795, Slain2, ENSMUSG00000052154, Fryl, Lrrc66, Gm43415, Scfd2, Fip1l1, Srd5a3, ENSMUSG00000088742, Ptpn13, Btbd8, Rps19-ps8, Gm43119, Tpst2, Alkbh2, Fam222a, Cox6a1,
ENSMUSG00000107288, ENSMUSG00000086849, Acad10, Brap, Anapc7, Setd1b, Psmd9, Aacs, Slc15a4, Gm43474, Mrps17, Gtf2ird2, Mir3965, Lrwd1, Alkbh4, Fis1, Agfg2, Get4, C130050O18Rik, Grifin, Ttyh3, Kdelr2, Gm20635, Lmtk2, Mtif3,
B3glct, ENSMUSG00000106734, Asns, Gcc1, Impdh1, Smo, Tmem209, Ssmem1, Gm37728, Akr1b8, Zc3hav1, Ephb6, Tcaf1, Gm44731, Tpk1, Zfp282, Zfp212, 5730596B20Rik, Mturn, Gm28402, Tigd2, Smyd1, Chmp3, ENSMUSG00000107406, Tgoln1,
Gm44416, Isy1, Gm43999, Txnrd3, Rbsn, Slc25a26, Lrig1, Uba3, Lmod3, Gm44169, Sumf1, Rad18, Ogg1, Gm15492, Il17re, Gm26982, Sec13, Plxnd1, Gm15856, Gm10420, Pex5, ENSMUSG00000101191, Itfg2, Gm44000, ENSMUSG00000082691,
Ldhb, Etnk1, Lair1, Zfp667, Zfp324, Zbtb45, Gm45409, Prkd2, Gm16175, Gm16184, Zfp428, Zfp974, Plekhg2, Gm44710, Pak4, Zfp260, Kmt2b, ENSMUSG00000097750, Zfp507, E130304I02Rik, AW146154, Gm20449, Cd33, 2310002F09Rik, Pold1,
Gm5331, Tmem86a, Gm45474, Tubgcp5, Mkrn3, Mtmr10, Lrrk1, Lrrc28, 1700011C11Rik, Crtc3, ENSMUSG00000109383, Stard5, Gm16638, ENSMUSG00000097016, Tmem135, Gm44995, Gm45178, Gab2, Pak1, Gm34821, Fam168a, Folr1, Trim30a, Adm, Rnf141,
Tead1, Gm15994, Pik3c2a, ENSMUSG00000108461, Coq7, Gde1, Gm26147, Gm44901, Kdm8, Bola2, Slx1b, Mylpf, Tbc1d10b, Zfp747l1, Zfp646, Itgad, Armc5, Gm45121, Inpp5f, Abraxas2, Nps, Ebf3, Mtg1, Ifitm3, Ifitm6,
Irf7, Dusp8, ENSMUSG00000109958, Cars1, ENSMUSG00000109056, Gm45076, Ankrd10, Mir7238, ENSMUSG00000110278, Gm45237, Ddhd2, Gm17484, Plpbp, ENSMUSG00000091154, Adrb3, Rnf122, Nrg1, Leprotl1, Tlr3, Gm45542, Wwc2, Galnt7, Cbr4, ENSMUSG00000087266, Zfp930,
Gm20422, Gatad2a, Pik3r2, ENSMUSG00000100691, B3gnt3, Tpm4, Sin3b, Mcm5, Rbmxl1, ENSMUSG00000109587, Adgre5, Samd1, Palm3, Gm50464, Syce2, Prdx2, Thsd8, Man2b1, N4bp1, ENSMUSG00000098434, Gm6658, Amfr, Gins3, Cmtm2a, Ciao2b,
Nutf2, ENSMUSG00000110586, Utp4, Chtf8, Derpc, Atxn1l, Mon1b, Wwox, Mir7078, Necab2, Gm17786, Banp, Gm27011, Galnt2, Pgbd5, ENSMUSG00000090118, Tomm20, Yap1, Maml2, Phxr4, Cwc15, Kdm4d, Smco4, Zfp266, Fbxl12os,
Gm48069, Icam1, Keap1, Ilf3, Tmed1, Herpud2, Gm29642, St3gal4, Hyls1, Pate2, Pate1, Msantd2, Bace1, Cadm1, Psma4, AY074887, Ube2q2, Snx33, Prmt2ip, Arid3b, Aagab, Iqch, Snapc5, Dpp8, Lactb,
Ice2, Bnip2, Sltm, Gm44503, Dnaaf4, Gm38192, Gm48677, Mapk6, 4933433G15Rik, Irak1bp1, Bcl2a1b, Gm29094, Xrn1, Gk5, Gm47147, Cep70, Gm38327, Gm28979, ENSMUSG00000099491, Srprb, Topbp1, Pik3r4, Nprl2, Cyb561d2, Apeh,
Dag1, Rhoa, Tcta, Gm49209, Arih2, Nckipsd, Bcl2a1c, Vill, Dlec1, Ulk4, ENSMUSG00000110863, Gm47111, Ccr1l1, Wdr45, Gm45208, Med14, Gm14634, Gpr34, Kdm6a, ENSMUSG00000080942, Lamp2, Zfp280c, Rap2c, AW822252, Cetn2,
Nsdhl, Slc6a8, Emd, Zfx, Zmym3, Hdac8, Brwd3, 2810403D21Rik, ENSMUSG00000083210, Trmt2b, Rab9b, Acsl4, Il13ra2, Gm15172, Cdkl5, Reps2, Tceanc, Gm1720, Msl3, Rdh10, Efhc1, Sdhaf4, ENSMUSG00000102495, Phf3, Arhgef4,
Smim39, Cnnm4, Ankrd39, Cox5b, Gm26805, AI597479, Mstn, Gtf3c3, Mars2, Adam23, Pikfyve, Map2, ENSMUSG00000099707, ENSMUSG00000094655, Gm29185, Catip, Slc11a1, Dnajb2, Cab39, Psmd1, Neu2, Atg16l1, Asb1, Stk25, Inhbb,
En1, Ccdc93, Gm37772, Mir135b, Mgat4f, Adipor1, Elf3, Shisa4, ENSMUSG00000054412, Tmem9, ENSMUSG00000097448, Ptgs2, Ptgs2os, BC034090, Xpr1, Rcsd1, Creg1, Gm37982, Mir6348, Uhmk1, Fcer1g, Slamf6, H3f3a, H3f3aos, Ephx1,
Capn2, Taf1a, Mtarc2, ENSMUSG00000102915, Mir205hg, Mir3962, Gm37887, Ipcef1, Ulbp1, Gm25410, Utrn, Plagl1, ENSMUSG00000019865, Vta1, Nhsl1, Tnfaip3, Eya4, Rnf217, Rsph4a, Gm47485, Nt5dc1, Hdac2, Lama4, Slc16a10, Mical1,
ENSMUSG00000090708, Bend3, Hace1, Septin10, Sowahc, Gm17455, Cdk1, Bicc1, Ube2d1, Ipmk, Snrpd3, Gstt1, Lss, Pfkl, ENSMUSG00000064317, ENSMUSG00000112021, Arhgap45, Rps15, ENSMUSG00000089228, Klf16, Mknk2, Sf3a2, Plekhj1, Gm16104, AU041133,
Glt8d2, Gm16155, ENSMUSG00000079183, Gm8633, 9230102K24Rik, ENSMUSG00000112430, Lemd3, ENSMUSG00000111926, Gm35696, Srgap1, Pip4k2c, Kif5a, Snord59a, Gls2, ENSMUSG00000082658, ENSMUSG00000088519, Castor1, Gas2l1, Zpbp, Eldr, Pno1, Dnaaf10, Gm12045, ENSMUSG00000068314, Ppp4r3b,
ENSMUSG00000086725, Gm12094, Slit3, Lncucc1, Trim41, Or2v1, Or2y16, Trappc2b, Mrpl55, 2610507I01Rik, Mief2, Ncor1, Cyb5d1, Naa38, Atp1b2, Senp3, Tnfsf13, Tnfsf12, Pld2, ENSMUSG00000072768, Gm12319, Spag7, Kif1c, Rpain, Nup88,
ENSMUSG00000092725, Haspin, Gm28180, Mir22hg, Ywhae, Dbil5, Gemin4, Nsrp1, Mir423, ENSMUSG00000055072, Crlf3, Lig3, Gm11423, Slfn10, ENSMUSG00000081449, Dusp14, ENSMUSG00000099291, ENSMUSG00000104856, Supt4a, C030037D09Rik, ENSMUSG00000085798, Eme1, Atp5mc1, Hoxb5, Zpbp2,
Gm12359, Casc3, ENSMUSG00000064491, Dnajc7, Hspb9, Retreg3, Tubg1, Psme3, ENSMUSG00000065251, G6pc3, Lyzl6, Wnt9b, Arf2, ENSMUSG00000082706, Bptf, Psmd12, ENSMUSG00000045065, Abca5, 4932435O22Rik, Galk1, Snhg16, Hgs, Arl16, Mcrip1, Sirt7,
Mir6936, Dus1l, Fasn, Cybc1, Wdr45b, ENSMUSG00000084597, Apob, Matn3, Gm46323, Nol10, ENSMUSG00000114024, Odc1, ENSMUSG00000069755, 3110053B16Rik, Lamb1, Pik3cg, Gm19056, Sypl1, 4933406C10Rik, Etv1, ENSMUSG00000113420, G2e3, Dtd2, ENSMUSG00000092949, Mbip,
ENSMUSG00000086372, Rpl36al, ENSMUSG00000099250, ENSMUSG00000105145, ENSMUSG00000105398, Slc38a6, Gm48653, Gm39473, Mthfd1, Gm47525, ENSMUSG00000073000, Gm35041, Dcaf4, Gm29361, Riox1, Gm26571, Pnma1, Bbof1, Gm47819, ENSMUSG00000091942, Angel1, Ahsa1, Vipas39, Zc3h14, Gm47196,
Efcab11, Otub2, ENSMUSG00000060375, ENSMUSG00000113415, Cyp46a1, Gm19605, Dync1h1, Gm35558, Traf3, Gm266, 2810029C07Rik, Ppp1r13b, Ncapg2, D430020J02Rik, Macc1, Calml3, Pfkp, Idi1, Gm48574, Gm18263, A530046M15Rik, Prss16, ENSMUSG00000083940, H2bc4, H2ac6,
Slc17a4, Sox4, Cdkal1, Gmds, ENSMUSG00000113965, Serpinb1c, Gm17083, Gm47157, Slc35b3, ENSMUSG00000096932, ENSMUSG00000100071, Nfil3, 4833439L19Rik, ENSMUSG00000080454, Higd2a, Nop16, Cltb, Hk3, Slc25a48, 1700066J03Rik, Kif27, Gm47585, Ctsl, Cdk20, ENSMUSG00000113696,
Fastkd3, Tent4a, Srd5a1, Nsun2, Tert, ENSMUSG00000114125, Rhobtb3, ENSMUSG00000089827, Gm47521, Serinc5, Iqgap2, Slc30a5, Mast4, Kif2a, ENSMUSG00000114775, Gm15287, Ankrd55, ENSMUSG00000114656, Gm3226, Gm47462, Gm48163, Gm46443, Appl1, Tasor, Erc2,
Rft1, Tmem273, Gm49108, Ero1a, Gm41148, Rnase4, Ang, Traj45, Traj44, Gm49747, Gmpr2, Nedd8, Dhrs1, Nop9, Gzme, Zdhhc20, Mtmr6, ENSMUSG00000099039, Msra, Kif13b, Mir6539, Gm4240, Rb1, Itm2b, Rgcc,
Mtrf1, Gm48922, Klf5, Spry2, Tgds, Farp1, Gm49035, Dock9, Tm9sf2, ENSMUSG00000085615, Lmbrd2, Skp2, Dnajc21, Gm5468, Gm48996, Ropn1l, Gm49208, Cmbl, Sema5a, Snhg18, Cpq, Gm49088, Rpl30, Stk3, Spag1,
Gm34093, Gm34529, Med30, 9130401M01Rik, Khdrbs3, Dennd3, Smpd5, Slc33a2, 1110038F14Rik, Gm49510, H1f0, Gm49544, Ddx17, Tab1, Sack1f, Zc3h7b, Polr3h, Ccdc134, Tubgcp6, C230037L18Rik, Scaf11, Gm49442, Troap, Gm34284, Gm5475,
Krt80, Hoxc8, Gm37322, Gtsf1, Hmox2, Glyr1, Ubn1, Ciita, Rsl1d1, 2610020C07Rik, Cpped1, Cep20, Gm23116, Ube2v2, Ypel1, 2610318N02Rik, Ccdc116, Ydjc, P2rx6, Lrrc74b, Dgcr2, Tango2, Cdc45, Ufd1, Fam131a,
Magef1, AU015336, Lsg1, ENSMUSG00000116617, Rubcn, Gm15657, Umps, E130310I04Rik, Sec22a, Fbxo40, Polq, Cfap91, ENSMUSG00000081453, Gm15840, Sod1, Ifnar1, Chaf1b, 1600002D24Rik, Psmg1, ENSMUSG00000116644, 6530411M01Rik, Agpat4, Acat3, Acat2, Afdn,
Tbp, Zfp820, Zfp995, Gm7072, Zfp40, Zfp213, Telo2, Haghl, Mettl26, Hmga1, Gm49774, Gm49874, ENSMUSG00000002250, ENSMUSG00000097714, Trp53cor1, Cmtr1, U2af1, ENSMUSG00000097305, Zfp799, Hnrnpm, Cd320, Tapbp, Gm20496, Atf6b, Stk19-ps1,
1110038B12Rik, Gm25744, Lsm2, ENSMUSG00000073415, Vars1, Ddah2, ENSMUSG00000087443, Gm6034, ENSMUSG00000117011, Slc25a27, Cyp39a1, Klc4, Gnmt, Adgre4, Ebi3, Slc25a23, Dennd1c, Tnfsf14, ENSMUSG00000097282, Gm18068, Slc30a6, Hnrnpll, Sos1, Cox7a2l, Mta3,
Gm30117, Pigf, Cript, Calm2, Msh6, Jcad, ENSMUSG00000117641, Esco1, Tpgs2, AW554918, Polr2d, Gm26533, ENSMUSG00000097413, Stard4, Hdac3, Rell2, Fchsd1, Yipf5, Prrc1, Arsi, Spink13, Tubb6, Mc2r, Smad4, Gm32548,
ENSMUSG00000076229, ENSMUSG00000117754, Smad7, Zfp236, Cndp2, Tesmin, Ankrd13d, Ctsf, Rin1, Sart1, Mrpl49, Fau, Cdca5, Zfpl1, Ppp2r5b, Plcb3, Nudt22, Trpt1, Otub1, Gm25855, ENSMUSG00000108414, Tmem223, Eef1g, Asrgl1, ENSMUSG00000024658,
Fen1, Tmem258, Cd5, Ms4a7, Ms4a4d, Gna14, Abhd17b, Cemip2, Insl6, Brd10, Gm50373, Papss2, Ifit3, Gm50116, Cep55, Aldh18a1, 1700001K23Rik, Gm36339, Mxi1, 4833407H14Rik, Atrnl1, Eif3a, Gm22005, Meig1, Phyh,
ENSMUSG00000085716, Gm37851, Gm37975, Nsmf, Ajm1, Nacc2, Tmem250, Card9, Vav2, Gfi1b, Tsc1, Gm13393, Zer1, Spout1, Gm16323, ENSMUSG00000086216, Dpm2, Stxbp1, Zbtb34, Pbx3, ENSMUSG00000087187, Ptgs1, ENSMUSG00000098566, ENSMUSG00000098367, ENSMUSG00000099117,
Orc4, Mbd5, Arl5a, ENSMUSG00000091922, Acvr1, Gm13572, ENSMUSG00000088340, Fign, Grb14, ENSMUSG00000109667, Fastkd1, Dync1i2, Slc25a12, Itga6, ENSMUSG00000085439, Sp3, Cwc22, Itgav, Cnot12, Or12e9, Madd, Ddb2, Harbi1, Atg13, Abtb2,
Lmo2, Tcp11l1, Rcn1, Mettl15, Gm22676, Rpusd2, Dnajc17, Zfyve19, Gm28042, ENSMUSG00000087458, Jmjd7, Haus2, Lrrc57, ENSMUSG00000105465, Ell3, Wdr76, Eif3j1, ENSMUSG00000104603, B2m, Astl, Adra2b, Mall, Polr1b, Idh3b, Tmem230,
Plcb1, Snord17, Apmap, Gins1, H13, Bpifa6, Pigu, Mir695, Myl9, Gm14247, Dsn1, Rpn2, Mroh8, Blcap, Tgm2, Sdc4, Wfdc10, Wfdc9, Dnttip1, ENSMUSG00000093063, ENSMUSG00000085914, Cebpb, Cyp24a1, Ppp4r1l-ps, Taf4,
Slco4a1, ENSMUSG00000103881, 2700069I18Rik, Snx16, Lrrcc1, Ythdf3, Gyg1, Gm43672, Naaladl2, Ect2, 1700125G22Rik, Eif5a2, 1700112D23Rik, Ttc14, Bbs12, Gm42922, Larp1b, Gm38044, Naa15, ENSMUSG00000104161, Gm42899, Ufm1, Supt20, Nbea, Siah2,
4930593A02Rik, Gm37488, Dhx36, Ssr3, Gask1b, Trim2, Fhdc1, Cct3, Tsacc, Smg5, Mex3a, Khdc4, Syt11, 1500004A13Rik, Gba1, Atp8b2, ENSMUSG00000104135, Gm24920, H2ac21, Gm15444, Pias3, Pde4dip, Gdap2, Wdr3, Tent5c,
Man1a2, ENSMUSG00000104685, Gm42677, Slc16a1, ENSMUSG00000104835, Lamtor5, Gm43233, Ptbp2, Gm42928, Gm42929, Tspan5, Gm24728, Prkacb, Ttll7, Ubxn2b, Nsmaf, ENSMUSG00000085027, Cibar1, Lrrc69, Gabrr2, Cnr1, ENSMUSG00000084119, Zfp292, Mob3b, Smu1,
Pigo, Unc13b, Tln1, Creb3, Zbtb5, Polr1e, Anks6, Col15a1, 4930522O17Rik, ENSMUSG00000083735, Gng10, Mup3, ENSMUSG00000085404, Col27a1, Atp6v1g1, Tle1, C630043F03Rik, Lurap1l, Haus6, Tek, Tm2d1, ENSMUSG00000088548, Patj, Alg6, Gm12793,
Oma1, Pars2, Faf1, Cyp4b1, Tmem69, Ccdc17, C530005A16Rik, Ccdc30, Mycbp, Rragc, Gm12905, Utp11, Map7d1, Gm12939, Gjb4, Kpna6, Epb41, ENSMUSG00000070717, Gmeb1, ENSMUSG00000087911, Ldlrap1, Tmem50a, Pithd1, Id3, Hnrnpr,
ENSMUSG00000085823, Pla2g2c, Ubxn10, ENSMUSG00000094359, 4930515B02Rik, Atp13a2, Efhd2, Gm29367, Kif1b, Gm9768, Kcnab2, Prdm16, Ssu72, ENSMUSG00000093159, ENSMUSG00000078183, Dmtf1, Sema3c, Gm42660, Srpk2, Rheb, Emilin1, Cad, Slc4a1ap, Supt7l, Fgfr3,
Nsd2, Msantd1, Rgs12, Lrpap1, Rab28, Fbxl5, Gm43182, Tapt1, Tbc1d19, Wdr19, Rfc1, Gm42725, 9130230L23Rik, Tec, ENSMUSG00000106900, Tmem165, ENSMUSG00000072852, Rest, Alb, Cxcl10, Nup54, Cnot6l, Gbp8, Gbp4, Cdc7,
Rpl5, Cplx1, ENSMUSG00000086247, Golga3, Gm42596, Svop, Kctd10, Ube3b, Gm9936, Gcn1, Rab35, 1110006O24Rik, Cit, Pebp1, Vsig10, ENSMUSG00000072688, Rfc5, ENSMUSG00000086075, Gm42930, Gm43571, Atp2a2, P2rx7, Anapc5, Tmem120b, Hpd,
Rilpl1, Gm43034, ENSMUSG00000104932, Dhx37, Kctd7, Rasa4, Zscan21, Fam20c, Sun1, Zfand2a, Eif3b, Radil, Daglb, Gm42502, Ptcd1, Cpsf4, Rpl21, Gtf3a, Lnx2, Polr1d, Slc46a3, ENSMUSG00000108207, Gm24105, ENSMUSG00000105790, Medag,
Brca2, Casd1, Mios, Met, ENSMUSG00000098567, Gm22267, Strip2, Copg2, ENSMUSG00000085321, Cnot4, Nup205, Tbxas1, Kdm7a, Gm49041, Gm26008, Gm38294, Fam131b, Arhgef5, Zfp783, Mir6371, Gm15054, Creb5, 9130019P16Rik, Abcg2, Prdm5,
ENSMUSG00000085689, Fabp1, Krcc1, Mir8112, Vamp5, Gm32591, Gm44287, Exoc6b, Pcyox1, Sec61a1, Gm44430, Chst13, Nup210, Mrps25, Gm15737, Gm20705, ENSMUSG00000098674, Gt(ROSA)26Sor, Rpusd3, Gm43928, Brk1, Tamm41, ENSMUSG00000092625, Marchf8, Gm44957,
Cecr2, Clec4n, Ptpn6, Eno2, Gm44182, Bcl2l14, Borcs5, Gm44401, Pik3c2g, Gm31108, ENSMUSG00000085658, Itpr2, Ergic2, 4732416N19Rik, Dennd5b, Pira12, ENSMUSG00000083309, Zfp551, Zfp329, Nop53, ENSMUSG00000093249, Gm45510, Gm44589, Ppp5c, ENSMUSG00000089636,
Rtn2, Ercc1, Erf, Pafah1b3, B3gnt8, Bckdha, Exosc5, Gm20479, Sertad3, Zfp607a, Supt5, Fxyd5, Cebpa, Gm45091, Rhpn2, Dpy19l3, Uri1, Zfp939, ENSMUSG00000046372, ENSMUSG00000101153, Josd2, Med25, Rras, Nosip, Prrg2,
Gm45669, Hsd17b14, Izumo1, Ldha, Uevld, Atp10a, Gm44829, Snrpa1, ENSMUSG00000099853, Gm21057, Ttll13, Man2a2, 2900076A07Rik, Tmc3, Zfand6, Kctd14, Gm18943, Serpinh1, Pgm2l1, Arhgef17, Or55b4, ENSMUSG00000109078, Ascl3, Galnt18, Gprc5b,
Katnip, Gtf3c1, Sbk1, Rabep2, Ino80e, Hirip3, Kctd13, Zfp771, Phkg2, Gm28198, Gm21974, Vkorc1, Itgam, ENSMUSG00000108596, Rusf1, Bub3, Tmem80, Ap2a2, Kcnq1ot1, Gm37364, Cttn, Zfp358, Snapc2, Timm44, Tubgcp3,
4931415C17Rik, Gm45555, Adam32, Tacc1, 5430421F17Rik, Plpp5, Got1l1, Eif4ebp1, Purg, ENSMUSG00000110367, ENSMUSG00000080592, Palld, Zfp868, Zfp869, Upf1, Pgpep1, Mast3, Myo9b, Haus8, Use1, Ankle1, Ano8, Mvb12a, Nxnl1, Zfp882,
Adgrl1, Il27ra, Dcaf15, Cks1brt, Chd9, Ces1e, Arl2bp, Ccdc102a, Kifc3, Gm31224, Gm45258, Matcap1, ENSMUSG00000110611, Ctcf, Gfod2, Tsnaxip1, Vps4a, Gm16208, ENSMUSG00000102271, Nob1, Gm53030, ENSMUSG00000092671, Bcar1, Dnaaf1, Hsdl1,
Gm26537, Irf8, Gm20406, Cyba, A530010L16Rik, Spata2l, Gm45494, Arhgap42, Sesn3, Amotl1, Atg4d, Smarca4, Matcap2, Aplp2, Clmp, Rnf26, Gm26737, Gm49380, Dpagt1, Mir7085, ENSMUSG00000060380, A830035O19Rik, Ncam1, Bco2, Il18,
Layn, Gm6980, Fem1b, Hacd3, Pif1, Rab8b, Adam10, Aqp9, Rfx7, 4930509E16Rik, Gm34829, Cgas, Bckdhb, Gm36278, 9430037G07Rik, Atr, 1700065D16Rik, ENSMUSG00000056418, Copb2, ENSMUSG00000051074, Pccb, Uba5, Rpl29, Rnf123, Mir425,
Mir8107, Fbxl2, Dync1li1, Gm33460, Gm47113, Zfp445, Hdac6, Gm14493, Zfp182, Zfp300, Ndufa1, Rnf113a1, Utp14a, Mtm1, Flna, Rpl10, Gk, Eif2s3x, Snx12, Phka1, Mir7093, Fam199x, Prdx4, Eif1ax, Gm15207,
Fancb, Mospd2, Tmsb4x, Ddx3y, Sulf1, Gm7568, Jph1, Ogfrl1, Gm37506, ENSMUSG00000103531, Cnot11, Slc67a2, Wdr75, Tmeff2, Gm16107, 4930444A19Rik, Gm37382, Sgo2a, Gm28411, Raph1, Nrp2, Klf7, Gpbar1, Gm37931, Tuba4a,
Obsl1, Inha, Slc4a3, Gm29187, Rhbdd1, Mff, ENSMUSG00000097564, Gm29519, Sp100, Gm17017, Mir8096, Dgkd, Arl4c, Per2, Twist2, Farp2, Zcchc2, Gm7160, Gli2, Gm27184, Tmem185b, Mgat5, Rab3gap1, Mcm6, Gm37676,
Klhdc8a, Gm37368, Optc, Rabif, Ube2t, Camsap2, Ddx59, Gm4258, Gm26979, Gm18553, Aspm, ENSMUSG00000077516, Gm37671, ENSMUSG00000103238, Mr1, Fam163a, Axdnd1, Gm36975, Pigc, Gm38304, Gm16548, 4930500M09Rik, Ndufs2, Ncstn, Copa,
Igsf9, Ifi207, Mndal, Gm38300, Cdc42bpa, Enah, Tlr5, Mir1981, Iars2, Gm37785, Tgfb2, Gm29491, Gm37929, Ptpn14, Smyd2, Rps6kc1, Gm37074, Nenf, 1700034H15Rik, Hhat, ENSMUSG00000093823, Zbtb2, Lats1, Tab2, 4930598N05Rik,
Adgb, Hivep2, Gm47760, Hebp2, Stx7, Cenpw, Ncoa7, Calhm5, ENSMUSG00000097742, Gm31378, Crybg1, ENSMUSG00000075162, Gm35154, Prep, Gm47917, Man1a, Gm16998, ENSMUSG00000112175, Fabp7, Duxf3, Sgpl1, D830039M14Rik, Ccar1, Gm49454, Egr2,
Gm7594, Cisd1, Zwint, Rab36, Trpm2, Dnmt3l, ENSMUSG00000112433, ENSMUSG00000112641, Gm47015, Mier2, Kiss1r, R3hdm4, Reep6, Adamtsl5, Tcf3, ENSMUSG00000104429, Ap3d1, Thop1, ENSMUSG00000085779, Pip5k1c, Fzr1, Tle6, Nfyb, Gm19989, Gm16271,
Gas2l3, Ndufa12, Gm19233, Gm29674, Glipr1, Kcnc2, Frs2, Cpsf6, Saxo6, ENSMUSG00000112402, Wif1, Atp23, ENSMUSG00000087163, ENSMUSG00000093245, Mir677, Erbb3, Rps26, Rdh5, Gm31793, Sfi1, Gm12735, Morc2a, Tug1, Gm11960, Nf2,
Gm11963, Mrps24, Pold2, Ykt6, Myo1g, Fbxo48, Plek, Cep68, Usp34, ENSMUSG00000087474, Bod1, Sh3pxd2b, Ranbp17, Dock2, Pwwp2a, Ebf1, Gm37312, Clint1, Sox30, Mrnip, Xtbd1, Ube2b, Gm12204, ENSMUSG00000093006, 1700007J10Rik,
Map2k3os, Map2k3, Gm12273, Zfp286, Cox10, ENSMUSG00000087497, Vamp2, Sat2, Cd68, Eif5a, Alox12, Pelp1, Mybbp1a, Dph1, Ssh2, Vtn, Ccnq, Ccl7, Slfn3, ENSMUSG00000083161, Slfnlnc, ENSMUSG00000064856, Appbp2os, ENSMUSG00000098641, ENSMUSG00000104896,
ENSMUSG00000098925, ENSMUSG00000105115, Mks1, Srsf1, Gm11508, Gm11494, ENSMUSG00000077706, Pdk2, Phospho1, Cbx1, Gm11532, Pgap3, Krt222, Krt10, Krt13, Klhl11, Ghdc, Naglu, Brca1, Asb16, C1ql1, Tanc2, Pecam1, Polg2, 1810010H24Rik,
Gm11722, Gm11684, Gm11675, Cd300lf, Nherf1, Nat9, Slc38a12, Smim5, Unc13d, Exoc7, Ubald2, Rhbdf2, Snord1c, Syngr2, Gm20708, Birc5, Socs3, Cbx2, Ccdc40, Tbc1d16, Sgsh, Slc26a11, Cep131, Sectm1b, Ogfod3,
Hexd, Fn3krp, Dnajc27, Fam228a, Ubxn2a, Sdc1, ENSMUSG00000096940, Mycn, Rpl21-ps2, Id2, Gm25408, Cbll1, Polr1f, Twist1, 9130015A21Rik, Cfl2, ENSMUSG00000113209, Ppp2r3c, Fbxo33, Fancm, Rps29, ENSMUSG00000099021, ENSMUSG00000105788, ENSMUSG00000106279, Gm46355,
Arid4a, 3110056K07Rik, Six4, Trmt5, Syne2, Zbtb25, Susd6, Gm47941, Adam21, Gm49654, Gm48242, Gm47943, Gm47447, Rnf113a2, Gm46369, Zc2hc1c, Ift43, Gm47139, Tdp1, Gm10433, Gm48296, Gm48585, Ddx24, Ifi27, Vrk1,
Evl, Wdr20, Coa8, Bag5, Kif26a, Adss1, Cep170b, Cdca4, Nudt14, Pacs2, Ighm, Klf6, Dip2c, Nid1, Stard3nl, Gm42683, Gpr141, Trim27, Nkapl, H2ac15, H2bc15, ENSMUSG00000105580, ENSMUSG00000104771, H4c3, Hfe,
Gm11338, A330102I10Rik, Serpinb1b, Bphl, Pxdc1, Gm15908, Bloc1s5, Gm47400, Edn1, Gm34276, Nup153, Gm48581, Secisbp2, ENSMUSG00000113737, Ror2, Simc1, Faf2, Hnrnpa0, Gm48441, Rsl1, Trip13, Brd9, Gm46430, Nr2f1os, Ccnh,
Homer1, Aggf1, F2r, Zfp366, Srek1, Gm25631, ENSMUSG00000114422, Depdc1b, ENSMUSG00000090358, Ccno, Pelo, Parp8, Paip1, Tmem267, 3110070M22Rik, Thrb, Mrps16, Usp54, ENSMUSG00000099966, ENSMUSG00000109849, ENSMUSG00000097002, Prkcd, Eaf1, Mettl6, Sh2d4b
